Organism: Homo sapiens
Source: Enrichr library lncHUB lncRNA Co-Expression
Set type: genes whose expression correlates most with the named gene across public RNA-seq samples
Resource: https://amp.pharm.mssm.edu/lnchub/

Genes (100):
ABI3, ADAP2, ADORA3, AIF1, ALKAL1, ANKRD35, APOA4, BATF3, C1QA, C1QB, C1QC, C3AR1, CALHM3, CALHM6, CCDC102B, CCR1, CCR5, CD300A, CD68, CD86, CLEC4E, CMKLR1, CPVL, CRTAM, CSF1R,
CSF2RA, CSF3, DLEU7, DNASE2, DOK1, FCER1G, FCGR1A, FCGR1BP, FCGR2A, FCGR2B, FCGR3A, FHAD1, FPR1, FPR3, GDF6, GNGT2, GPR34, GPR65, GPR84, GZMK, HAVCR2, HLA-DMB, IFI30, IFNA1, IFNA13,
IFNA8, IGFLR1, IGSF6, IL1B, IL36B, IRAG2, KCNH3, KRTAP19-8, LAPTM5, LHFPL2, LILRB4, LST1, LY86, MILR1, MS4A6A, MSR1, NFAM1, NKG7, OR2B3, OR2W3, OR4K2, OR51V1, OR6C75, OR9Q1, ORAI2,
P2RY13, PILRA, PIWIL1, PTPRG, RSPH6A, SAMSN1, SIGLEC10, SIGLEC7, SIGLEC8, SIGLEC9, SLAMF8, TAAR5, TAFA2, TIPE2, TLR1, TLR7, TM6SF1, TMEM225, TMIGD3, TREM2, TYROBP, UBQLNL, USP17L1, ZCCHC12, ZSCAN31

Gene set: LINC01826
